Aplasia/Hypoplasia of the thumb
Homo sapiens, DisGeNET, all sources

UMLS: C3179508
Class: Finding

Score 0.3 or more (1):
- FIG4 (FIG4 phosphoinositide 5-phosphatase)

Score 0.1 to 0.3 (21):
BMPR1B CHN1 FGFR1 FGFR2 LIG4 RB1 REV3L SHH TBX5 GDF5 TP63 RECQL4 MAFB SF3B4 PLXND1 NSUN2 LMBR1 FRAS1 COL25A1 ESCO2 BHLHA9
